# NONMMUG016557

Organism: Mus musculus
Source: miEAA, NPInter precursor

microRNAs (2):
- mmu-mir-224
- mmu-mir-455
